Organism: Homo sapiens
Source: Harmonizome dataset GO Biological Process Annotations 2023
Set type: biological process
Association: gene-biological process associations from curated gene annotations
Measurement: association by literature curation

Genes (51):
BCAR1, DEFB130A, ENC1, TNFRSF25, VEGFA, DEFB4A, KIT, HBEGF, DEFB110, DEFB133, AGTR1, HGF, AZU1, PRKCD, PDGFB, ARRB2, CX3CL1, CXCL12, DOCK4, PRKCQ, CCL21, CCL25, DEFB114, EPHB1, PDGFRA,
HMGB2, LEF1, CORO1B, LOC100133267, SEMA5A, ELMO2, CCR6, HOXB9, EGR3, NELL1, RHOG, DEFB103A, CCL20, PARVA, PIP5K1A, DEFB109B, PLXNB3, ABCC1, LPAR1, BIN2, NR4A1, PDGFRB, ARHGEF16, CCN3, EPHA2,
RAB13

Gene list: cell chemotaxis
The directed movement of a motile cell guided by a specific chemical concentration gradient. Movement may be towards a higher concentration (positive chemotaxis) or towards a lower concentration (negative chemotaxis). (Gene Ontology, GO_0060326)
Link: http://amigo.geneontology.org/amigo/term/GO_0060326
